abnormal DNA replication
Schizosaccharomyces pombe, PomBase single-locus phenotype annotations

A cellular process phenotype in which DNA replication is abnormal.

Identifier: FYPO:0000217
Synonyms: abnormal DNA-dependent DNA replication
Parent terms: is a DNA metabolism phenotype; is a abnormal metabolic process
Child terms with annotated genes: abnormal DNA replication initiation (17); abnormal premeiotic DNA replication (22); abnormal mitotic DNA replication (43); decreased rate of DNA replication (14)

Genes whose perturbation gives this phenotype (1):
- swi6 (heterochromatin (HP1) family chromodomain protein Swi6): swi6delta (deletion, Other) PMID:38285941

Further genes annotated to more specific terms (62):
bub1 cdc1 cdc10 cdc18 cdc2 cdc20 cdc22 cdc23 cdc24 cdc27 cdc45 cdc6 cds1 cdt2 cig2 csn1 dna2 drc1 fus1 hpz1 hsk1 htb1 lsc1 lsg1 lsk1
mat2-Pi mcm2 mcm4 mcm5 mcm6 mei2 mei3 mek1 moa1 mrc1 orc1 orc5 pat1 pcn1 pfh1 pol1 poz1 psf1 psf2 rad3 rap1 rec12 rep1 rep2 res2
rfc3 rhp18 rif1 rnh201 rum1 set2 sld3 ssb1 ssu72 stn1 taz1 wee1
